microRNA set: LMTK3
Species: Homo sapiens
Database: miEAA, NPInter mature

microRNAs (1):
- hsa-miR-16-1-3p
